CLASP1 (Homo sapiens): relations recorded in MSigDB transcription factor motif sets

CLASP1 has its expression controlled by ATF2; CDC5L; CEBPA; CRX; ELK1; HLF; HNF1A; LEF1; MECOM; MEF2A; NFE2; NFIL3; PAX4; PITX2; SREBF1.